PMC8519482-pone.0258427.s006.xlsx-DEG Irie Down-Symbol
Homo sapiens, Enrichr library Rummagene signatures

Study: PMC8519482
Set type: gene sets mined from supplementary tables of open-access papers
Resource: https://rummagene.com/

Labelled down (105):
ETV1, TULP4, H4C6, ASXL2, H2BC21, ERC1, H4C15, ACTG2, H4C2, POU5F1, DCBLD2, H2BC5, SLC5A2, H2BC8, PTBP3, H4C11, CA8, PRR11, KLF12, SAG, TAC3, POU2F1, H4C9, H2AC20, DLGAP1,
H1-4, RANBP2, PUS7, DNAH11, POMK, H4C14, RASSF9, H1-3, NREP, H2AC4, EIF3CL, POU5F1B, SHBG, F8A1, PLS3, H1-5, SPTAN1, EIF3C, INO80D, H2BC10, ZFHX2, H4C8, FOXP2, H2AC7, ANK2,
H2AC21, H2BC6, TENM3, F8A2, H2BC4, PPP1R9A, H4C1, FOXP1, PRDM1, TACR1, NNAT, F8A3, PIK3R1, NKX6-2, CBX5, NALCN, TRPA1, POGZ, MYL6B, H4C12, MDM4, LCOR, H4C5, H4C13, TNRC6B,
H3C14, IRS4, H2AC8, DST, ATG10, EP300, ANKRD45, AFF2, WDR72, H2BC13, COL10A1, H2BC7, H4C4, H4C16, ZHX2, ZNF236, WNK3, H3C15, H4C3, ARSJ, CD37, REST, SEMA3E, FSCN3, NFIB,
GPR171, DMD, H3C13, PCM1, GABRP
